thyroid cancer
Caenorhabditis elegans, Alliance of Genome Resources disease annotations

An endocrine gland cancer located in the thyroid gland located in the neck below the thyroid cartilage.

Identifier: DOID:1781
Synonyms: cancer of the thyroid; cancer of thyroid; malignant neoplasm of thyroid gland; malignant tumour of thyroid gland; thyroid cancers; thyroid gland cancer
Parent terms: is a endocrine gland cancer; is a Thyroid Neoplasms
Child terms with annotated genes: thyroid gland carcinoma (52)
Evidence codes: IEA electronic annotation

Associated genes (1):
- mpk-1 (Mitogen-activated protein kinase mpk-1): marker via orthology, IEA based on MAPK1 (Hsa)

Further genes annotated to more specific terms (52):
atm-1 bet-1 cec-1 ceh-24 ctl-1 ctl-2 ctl-3 cyd-1 daf-18 dep-1 F13H8.2 F53A10.2 fkh-6 hmp-2 kin-2 let-60 lev-11 lin-45 ndua-13 nhr-116 nhr-129 nhr-136 nhr-141 nhr-147 nhr-148
nhr-149 nhr-152 nhr-154 nhr-168 nhr-173 nhr-206 nhr-207 nhr-208 nhr-209 nhr-221 nhr-36 nhr-60 nhr-93 pbs-1 pop-1 rnt-1 rpm-1 rpms-1 rrsr-1 set-16 srgp-1 tin-44 ver-1 ver-3 ver-4
vha-1 vha-2
